Cry1 (cryptochrome circadian regulator 1)
Mus musculus, TFLink, small-scale evidence

Targets (1):
- Per2 (period circadian clock 2): inferred by curator [TRRUST]; PMID 19129230, 29087512
